# ZBTB26 (zinc finger and BTB domain containing 26)

Organism: Homo sapiens
Source: ChEA3 tissue library, lung
Content: genes co-expressed with the factor in samples of this tissue

Co-expressed genes (300):
FKTN RNF212 DHX15 GNPDA2 XPO7 HTR2C RP11-754I20.1 PCDHA3 CTBP2P1 ADGRA3 RP11-21I4.3 IGHVIII-38-1 COX7B2 RNF17 PAGE5 CU104787.1 RP11-167P23.4 OR8A1 CLCN3 PCDHB6 DHX40 RPL7A NXF2 DSCR8 GTF2IP6
HMGXB3 AF186192.5 RP11-1281K21.3 RP11-715L17.1 CDK5RAP2 RP11-589M2.1 PCDHA2 HOMER2P1 BAGE5 MAEL ABCA2 NUDT21 EIF2AK1 ZNF300 NRDC AC018696.1 DUSP5P1 ZNF733P EIF3E AC006449.1 AC006449.2 RP11-341D18.5 FOXR2 YWHAZ PTPDC1
MTX3 RC3H2 PANX3 PPFIA3 MTNAP1 TAL2 SYCE1 AC027612.4 GAGE13 AC007386.3 CSH2 PGAM1P7 GRSF1 HNRNPDLP4 AC024937.6 MEIOB HSDL1 MOCS1P1 TACC3 GANAB RP11-1E11.1 PCDHB15 MAGEA12 RAC1P9 ARL14EPL
FMR1NB AC009237.11 SLC25A15P4 EFNB3 CSAG1 RBM12 RP11-20I20.1 MAGEA2 NELFA PRPF4 CTA-714B7.4 GAPDHP26 CENPU RBM12B FOXRED2 CNN2P2 RP11-263F14.3 MCM8 PRKCA CD109 MAGEA8 CCNB3 SNX18P24 QSER1 RAD21
AC126544.4 ANKRD13C RPL12 OR6L1P AC009237.2 AC011290.5 SYCE1L DCAF7 RP11-78F17.3 SUPT16H COPS2 HNRNPA1P16 PAICS RP11-395M19.1 GGT8P ENTR1 SLC30A9 METAP1 TIGD4 CEP68 PSMD5 PCDHA7 CHD4 AMER1 PRMT6
PRKAB2 MBTPS1 RMI1 MED22 LDAH RAD23B RP11-410L14.1 STAG3 XPO1 RP11-344E13.1 BRWD3 AACSP1 PRRC2B RFC1 AP000648.3 SMARCAD1 GS1-383H3.6 VIRMA SHBG SREBF1 HMGB3P30 ATP11C EEF1G RCC2 EIF4A1P12
AC010141.6 RP11-141C7.3 MAGEA3 KCTD10P1 NUP188 CRABP2 LLNLF-191C12.1 NSMF COX7BP1 TUFMP1 CCNB1IP1 OR8Q1P RP1-172N19.4 GPR107 VN1R85P GGT4P YWHAQ RP11-458I7.1 SET SNRNP200 HDGF NFXL1 RP11-844G16.1 SMC1B RP11-93O17.1
IGHV7-40 DHRS2 OR5L1 RP11-90H3.1 RP11-72M10.4 ZMYM3 UBE2O AFAP1 RP11-288C17.1 OR5B1P PTPA CUL4AP1 DUX4L51 RP11-341N2.5 EIF3H FAM229A GOLM1 PSD3 PPATP1 MBTD1 ASPNAT SPIN3 FUBP1 AGGF1P2 PCDHGA11
ZNF286A RPL31P12 PFN2 TCAM1P RPS7 PCDHA8 CNTNAP4 INTS7 TRMT13 USP24P1 RP11-88I21.1 AC090945.1 ELP1 PHF19 MTND2P16 GTF3C2 ZNF518B RIMKLBP2 DCAF16 SPIN1 HLTF LETM1P2 GTF3C4 GTF2IP8 NXF2B
CRACD KLHL5 SLC10A5 RPRD1B NSD2 NONO NCBP1 GOLGA6L11P UBQLN4 MAGEA6 OR51B4 PFKM BCL9 ZNF740 OFD1P10Y RPL23AP84 IGHVII-46-1 ZNF734P CBX2 PCDHB18P GOLGA6L16P PCDHB17P HMGN1P35 PLPP6 DDX18P1
RP11-529F4.1 ACTG1 TPT1P13 HMGN1P7 GPR148 RABGAP1 CTBP2P7 THAP12 PLEKHA8 OR56A1 WDCP CAMSAP1 UBE2K NUDT17 GBA3 IGHVIII-44 MTND5P25 GART NIPSNAP1 FAM186B DHX33 ZBTB39 FBXO41 RPS3A USP14
RFWD3 ZBTB6 IGHVII-43-1D RUMY3 CEP85 RP11-347C12.12 OPA1 GAGE1 SELENOI RPL30 RBBP7 RAC3 NKX3-2 POLL MTMR2 SF3B3 MAN1B1 DSCR4 KHDRBS1 UBR5 CRYZP1 HNRNPA1 CRYBB3 RASGEF1C SYT1
